# plus-end-directed microtubule motor activity

Organism: Rattus norvegicus
Source: Gene Ontology annotations
Aspect: molecular function
Evidence codes: IBA biological aspect of ancestor; IDA direct assay; IEA electronic annotation; ISO sequence orthology; ISS sequence or structural similarity

A motor activity that generates movement along a microtubule toward the plus end, driven by ATP hydrolysis.

Genes annotated directly (7):
- Kif15 (kinesin family member 15): enables, ISS
- Kif16b (kinesin family member 16B): enables, ISO
- Kif18a (kinesin family member 18A): enables, IBA; IEA; ISO
- Kif1a (kinesin family member 1A): enables, IEA; ISS; IBA; ISO
- Kif1b (kinesin family member 1B): enables, IEA; ISS; IBA; ISO
- Kif5a (kinesin family member 5A): enables, IEA; ISS; IBA
- Kif5c (kinesin family member 5C): enables, IDA PMID:27452403

Genes annotated directly: enables, IEA; ISO (4):
Kif19, Kif20b, Kif14, Kif21a

Genes annotated directly: enables, IBA (5):
- Kif17 (kinesin family member 17)
- Kif18b (kinesin family member 18B)
- Kif1c (kinesin family member 1C)
- Kif5b (kinesin family member 5B)
- Kifc2 (kinesin family member C2)

Identifier: GO:0008574
Synonyms: ATP-dependent microtubule motor activity, plus-end-directed; ATP-dependent plus-end-directed microtubule motor activity; microtubule motor activity, plus-end-directed; plus-end-directed ATP-dependent microtubule motor activity
Parent terms: is a microtubule motor activity
